mesenchymal cell development
Gallus gallus, Gene Ontology annotations

The process aimed at the progression of a mesenchymal cell over time, from initial commitment of the cell to its specific fate, to the fully functional differentiated cell.

Identifier: GO:0014031
Parent terms: is a cell development; part of mesenchymal cell differentiation
Aspect: biological process
Evidence codes: IEA electronic annotation

Genes annotated directly (3):
- HEYL (hes related family bHLH transcription factor with YRPW motif like): involved in, IEA
- NOTCH1 (notch 1): involved in, IEA
- TBX20 (T-box 20): involved in, IEA
